HOXC5 (Homo sapiens): relations recorded in curated interaction databases

HOXC5 interacts with ALDH6A1 (BioGRID) [PMID 33961781]; BLVRB (BioGRID) [PMID 33961781]; C4A (BioGRID) [PMID 33961781]; CTBP2 (IntAct/BioGRID) [PMID 32296183]; DVL3 (IntAct/BioGRID) [PMID 32296183]; EEF1A2 (BioGRID) [PMID 33961781]; ETF1 (BioGRID) [PMID 33961781]; FEN1 (BioGRID) [PMID 33961781]; FTO (BioGRID) [PMID 33961781]; GNE (BioGRID) [PMID 33961781]; GORASP2 (IntAct/BioGRID) [PMID 32296183]; HDLBP (BioGRID) [PMID 33961781]; HIBCH (BioGRID) [PMID 33961781]; HNRNPH1 (BioGRID) [PMID 26760575]; IDH2 (BioGRID) [PMID 33961781]; LHX3 (IntAct/BioGRID) [PMID 32296183]; LHX4 (IntAct/BioGRID) [PMID 32296183]; MAP2K1 (BioGRID) [PMID 33961781]; MCTS1 (BioGRID) [PMID 33961781]; NDRG1 (BioGRID) [PMID 33961781]; NIT1 (BioGRID) [PMID 33961781]; OXSR1 (BioGRID) [PMID 33961781]; PBX1 (IntAct/BioGRID) [PMID 32296183]; PBX2 (IntAct/BioGRID) [PMID 32296183]; PBX4 (IntAct/BioGRID) [PMID 32296183].
HOXC5 interacts with PDCD10 (BioGRID) [PMID 33961781]; PDLIM1 (BioGRID) [PMID 33961781]; PNPO (BioGRID) [PMID 33961781]; POLR2G (IntAct/BioGRID) [PMID 32296183]; POU6F2 (IntAct/BioGRID) [PMID 32296183]; PPID (BioGRID) [PMID 33961781]; PPP1R8 (BioGRID) [PMID 33961781]; PPP3CB (BioGRID) [PMID 33961781]; PPP3CC (BioGRID) [PMID 33961781]; PPP3R1 (BioGRID) [PMID 33961781]; RBM12 (BioGRID) [PMID 33961781]; RECQL (BioGRID) [PMID 33961781]; RPRD1B (BioGRID) [PMID 33961781]; RTCA (BioGRID) [PMID 33961781]; SBDS (BioGRID) [PMID 33961781]; SIRT5 (BioGRID) [PMID 33961781]; TLN1 (BioGRID) [PMID 33961781]; VPS25 (BioGRID) [PMID 33961781]; VRK1 (BioGRID) [PMID 33961781]; ZBTB16 (IntAct/BioGRID) [PMID 32296183].